# neuron differentiation (GO:0030182)

Organism: Caenorhabditis elegans
Source: WormEnrichr library GO Biological Process 2018
Set type: genes annotated to a Gene Ontology biological process

Genes (37):
- ast-1 (Transcription factor ast-1)
- bub-1 (Mitotic checkpoint serine/threonine-protein kinase bub-1)
- ceh-10 (Homeobox protein ceh-10)
- ceh-14 (LIM/homeobox protein ceh-14)
- ceh-17 (Homeobox protein ceh-17)
- ceh-23 (Homeobox protein ceh-23)
- cfi-1 (AT-rich interactive domain-containing protein cfi-1)
- che-1 (C2H2-type domain-containing protein;Transcription factor che-1)
- cnd-1 (Neurogenic differentiation factor 1)
- cwn-1 (Protein Wnt-1)
- cwn-2 (Protein Wnt-2)
- daf-5 (Ski protein homolog)
- egl-20 (Protein Wnt)
- egl-44 (TEA domain-containing protein;Transcription enhancer factor-like protein egl-44)
- egl-46 (Transcription factor egl-46)
- hlh-2 (Helix-loop-helix protein hlh-2)
- hlh-3 (Helix-loop-helix protein 3)
- lim-6 (LIM/homeobox protein lim-6)
- lin-14 (Protein lin-14)
- lin-32 (Protein lin-32)
- lin-44 (Abnormal cell lineage protein 44)
- manf-1 (Mesencephalic astrocyte-derived neurotrophic factor homolog)
- mec-15 (F-box/WD repeat-containing protein mec-15)
- mec-17 (Alpha-tubulin N-acetyltransferase 1;N-acetyltransferase domain-containing protein)
- mec-3 (Mechanosensory protein 3)
- mec-8 (RRM domain-containing protein)
- mls-2 (Homeobox protein mls-2)
- mom-2 (Protein mom-2)
- ref-1 (Regulator of fusion ref-1)
- smu-1 (Smu-1 suppressor of mec-8 and unc-52 protein)
- smu-2 (Smu-2 suppressor of mec-8 and unc-52 protein)
- ttx-1 (Homeobox protein ttx-1)
- ttx-3 (LIM/homeobox protein ttx-3)
- unc-30 (Homeobox domain-containing protein;Homeobox protein unc-30)
- unc-70 (Spectrin beta chain)
- unc-86 (Transcription factor unc-86)
- zig-4 (Zwei Ig domain protein zig-4)
